Organism: Saccharomyces cerevisiae
Source: YeastEnrichr library GO Biological Process 2018
Set type: genes annotated to a Gene Ontology biological process

Genes (66):
ARF1, ARF2, ARG82, ARL1, ATG10, ATG13, ATG14, ATG15, ATG16, ATG18, ATG20, ATG21, ATG27, ATG29, ATG33, ATG38, ATG41, ATG5, ATG7, BET3, BUB1, CCZ1, CDC48, COG2, COG3,
COG4, DNM1, EGD1, FMC1, GEA1, GEA2, HUR1, MAK10, MON1, NEL1, NFT1, PEP12, PEP4, PMR1, PRC1, PTC6, RAS2, RPL13B, RPL14A, RPL15B, SEC16, SEC18, SEC23, SEC24, STT4,
TRS130, TRS85, VAC8, VAM3, VAM7, VPS15, VPS30, VPS36, VPS4, VPS41, VTI1, YIL165C, YLR001C, YPT1, YPT6, YPT7

Gene set: macroautophagy (GO:0016236)
